delayed rectifier potassium channel activity
Homo sapiens, Harmonizome dataset GO Molecular Function Annotations 2023

Catalysis of the transmembrane transfer of a potassium ion by a delayed rectifying voltage-gated channel. A delayed rectifying current-voltage relation is one where channel activation kinetics are time-dependent, and activation is slow. (Gene Ontology, GO_0005251)

Link: http://amigo.geneontology.org/amigo/term/GO:0005251
Set type: molecular function
Association: gene-molecular function associations from curated gene annotations
Measurement: association by literature curation

Genes (29):
KCNA6, KCNS1, KCNA7, KCNA1, LOC102723475, KCNE3, KCNE5, KCNG1, KCNG3, KCNC1, KCNA5, KCNQ1, KCNH1, KCNB1, KCNC4, KCNS3, KCNA3, KCNB2, KCNE2, KCNE1, KCNA2, KCNE4, KCNC3, KCNG4, KCNC2,
KCNA10, KCNA4, KCNH2, KCNG2
